acetyl-CoA C-acyltransferase activity
Danio rerio, Gene Ontology annotations

Catalysis of the reaction: acyl-CoA + acetyl-CoA = CoA + 3-oxoacyl-CoA.

Identifier: GO:0003988
Synonyms: 2-keto-acyl thiolase activity; 3-ketoacyl coenzyme A thiolase activity; 3-ketoacyl-CoA thiolase activity; 3-ketothiolase activity; acetoacetyl-CoA beta-ketothiolase activity; acetyl-CoA acyltransferase activity
Parent terms: is a acyltransferase activity, transferring groups other than amino-acyl groups
Child terms with annotated genes: acetyl-CoA C-acetyltransferase activity (1)
Aspect: molecular function
Evidence codes: IEA electronic annotation

Genes annotated directly (1):
- acat1 (acetyl-CoA acetyltransferase 1): enables, IEA
